quinone biosynthetic process
Arabidopsis thaliana, Gene Ontology annotations

The chemical reactions and pathways resulting in the formation of quinone.

Identifier: GO:1901663
Synonyms: quinone anabolism; quinone biosynthesis; quinone formation; quinone synthesis
Parent terms: is a ketone biosynthetic process; is a quinone metabolic process
Child terms with annotated genes: ubiquinone biosynthetic process (17); plastoquinone biosynthetic process (7)
Aspect: biological process
Evidence codes: IEA electronic annotation

Genes annotated directly (1):
- GPS1 (geranyl diphosphate synthase 1): involved in, IEA

Further genes annotated to more specific terms (23):
- HST
- LYC (lycopene cyclase)
- PPT1 (polyprenyltransferase 1)
- AT3G24200 (FAD/NAD(P)-binding oxidoreductase family protein)
- SPS2 (solanesyl diphosphate synthase 2)
- PDS1 (4-hydroxyphenylpyruvate dioxygenase)
- C4H (cinnamate-4-hydroxylase)
- APG1 (S-adenosyl-L-methionine-dependent methyltransferases superfamily protein)
- COQ3 (coenzyme Q 3)
- AT2G20360 (NAD(P)-binding Rossmann-fold superfamily protein)
- 4CL8 (AMP-dependent synthetase and ligase family protein)
- ABC4 (UbiA prenyltransferase family protein)
- ABC1 (ABC transporter 1)
- AT1G32220 (NAD(P)-binding Rossmann-fold superfamily protein)
- AT4G19010 (AMP-dependent synthetase and ligase family protein)
- AT2G03690 (coenzyme Q biosynthesis Coq4 family protein / ubiquinone biosynthesis Coq4 family protein)
- ABCD1 (peroxisomal ABC transporter 1)
- ndhE (NADH dehydrogenase subunit 4L)
- EMB2421 (FAD/NAD(P)-binding oxidoreductase family protein)
- AT1G19140 (ubiquinone biosynthesis COQ9-like protein)
- AT5G09820 (Plastid-lipid associated protein PAP / fibrillin family protein)
- AT5G57300 (S-adenosyl-L-methionine-dependent methyltransferases superfamily protein)
- SPS1 (solanesyl diphosphate synthase 1)
